GO term: Elg1 RFC-like complex
Species: Nakaseomyces glabratus CBS 138
Database: Gene Ontology annotations
Description: A pentameric replication factor C (RLC) complex, which unloads the DNA polymerase processivity factor proliferating cell nuclear antigen (PCNA) from chromatin and has roles in telomere length regulation and other aspects of genome stability. In Saccharomyces the subunits are known as Elg1p, Rfc2p, Rfc3p, Rfc4p, and Rfc5p.
Identifier: GO:0031391
Synonyms: Elg1-RFC; Elg1-RLC; RFC (Elg1)
Parent terms: is a catalytic complex; part of chromosome
Aspect: cellular component
Evidence codes: IEA electronic annotation

Genes annotated directly (1):
- CAGL0D01738g: part of, IEA
